TG(22:0/18:3(9Z,12Z,15Z)/20:3n6)
Homo sapiens, Harmonizome dataset HMDB Metabolites of Enzymes

Link: http://www.hmdb.ca/metabolites/HMDB46844
Set type: metabolite
Association: protein-metabolite associations by manual literature curation
Measurement: association by literature curation

Genes (34):
- PNLIPRP2 (pancreatic lipase related protein 2 (gene/pseudogene))
- CPT1A (carnitine palmitoyltransferase 1A)
- DGAT1 (diacylglycerol O-acyltransferase 1)
- CES1 (carboxylesterase 1)
- LIPE (lipase E, hormone sensitive type)
- MOGAT1 (monoacylglycerol O-acyltransferase 1)
- APOA1 (apolipoprotein A1)
- CPT1B (carnitine palmitoyltransferase 1B)
- DGAT2 (diacylglycerol O-acyltransferase 2)
- LIPC (lipase C, hepatic type)
- PLB1 (phospholipase B1)
- P4HB (prolyl 4-hydroxylase subunit beta)
- CETP (cholesteryl ester transfer protein)
- MTTP (microsomal triglyceride transfer protein)
- LIPG (lipase G, endothelial type)
- CEL (carboxyl ester lipase)
- APOB (apolipoprotein B)
- PNPLA3 (patatin like domain 3, 1-acylglycerol-3-phosphate O-acyltransferase)
- CD36 (CD36 molecule (CD36 blood group))
- LIPA (lipase A, lysosomal acid type)
- LIPF (lipase F, gastric type)
- APOA4 (apolipoprotein A4)
- LPL (lipoprotein lipase)
- MGLL (monoglyceride lipase)
- PNPLA4 (patatin like domain 4, phospholipase and triacylglycerol lipase)
- APOE (apolipoprotein E)
- PNLIP (pancreatic lipase)
- MOGAT3 (monoacylglycerol O-acyltransferase 3)
- CPT2 (carnitine palmitoyltransferase 2)
- APOA5 (apolipoprotein A5)
- PNLIPRP1 (pancreatic lipase related protein 1)
- MOGAT2 (monoacylglycerol O-acyltransferase 2)
- SLC27A1 (solute carrier family 27 member 1)
- APOC3 (apolipoprotein C3)
